Organism: Homo sapiens
Source: GenCC gene-disease validity submissions

Genes (1):
- DMD (dystrophin): definitive (x-linked, Ambry Genetics); supportive (x-linked, Orphanet)

Disease: Becker muscular dystrophy
Identifier: MONDO:0010311
